Transcription factor: MEIS1 (Meis homeobox 1)
Species: Homo sapiens
Database: ChEA3 tissue library, other lower GI
Content: genes co-expressed with the factor in samples of this tissue

Co-expressed genes (300):
DYNC2H1, S1PR3, PBX1, ARHGAP28, TPST1, PCDH18, FLRT2, DZIP1, PYGO1, POFUT3, PRTG, INVS, CDH11, APBB2, ITSN1, BEND6, TP53BP1, ZNF519, ADAMTS12, AGPAT4, RP11-648L3.1, GPR161, WDR41, USP46, HNRNPA1P29,
RBFOX2, TCF12, CPLANE1, VCAN, TMEM39A, TSHZ3, CEP170, RNF150, MAPK10, UST, ZNF532, ZC3H11D, MYO9A, PEG3, AC019070.1, TET1, TTL, MBD5, ARHGAP21, ZNF286A, MYO16, UGGT2, PSMD10P1, TUSC3, RP11-797J4.1,
KDM5B, AC109631.1, RP1-130L23.1, RTTN, RP11-311B14.1, EPHA6, TAS2R30, ROBO1, MTND6P32, SLC8A1, RP11-201O14.2, DSEL, ERCC6L2, SNRPGP12, ZFYVE9, SNCAIP, SPART, RPL17P19, ZEB1, CCDC169, TAS2R31, RP11-453N18.1, MTND5P15, CCDC88A, PRICKLE1,
YLPM1, AC124312.1, HSPA8P4, PDGFRA, CACHD1, BRD10, EIF2AK4, AC000367.1, DDHD1, NRP1, RP11-460G11.2, HGF, TECRL, KLF12, ZDHHC15, TRPC4, RIMKLBP2, NBEA, WT1, TMEM131L, RP11-749H20.3, MGA, PTPRD, TRAPPC3L, RP11-432B6.1,
UTP20, RP11-203I2.2, RP11-677M14.6, TAS2R64P, TXNP6, DELEC1, SHOC1, GXYLT2, ZNF594, AL023806.1, ZNF37A, FNTA, RP11-536C10.3, CTTNBP2, LRP6, RP11-5N19.3, RP11-539G18.1, LAMA2, SIMC1, CPED1, UBFD1, KATNAL1, TET2, SSBP2, SEMA5A,
WNK3, FSTL1, TSBP1, PRDM5, FER, RP11-631M21.7, ZIK1, FYN, RP11-484L7.2, ZNF484, RP11-491H9.3, TIGD1, ZEB2, ALMS1, FZD3, USP17L7, PTPN13, RP11-753G20.2, OR11A1, FBN1, RP11-351O1.4, AC006994.1, ATXN1, TPH2, RP11-17G11.1,
PCM1, RUNX1T1, RP11-762B21.5, ATP2B4, PHB1P2, ZMYM4, HMGB3P14, RP11-792A8.3, RP11-340C20.3, AP000866.1, RP11-556O9.4, CHD9, HINT2P1, RAD51B, ARID2, RP1-37M3.8, TAS2R15P, ZNF542P, HACE1, RBM12, KIDINS220, TRIM4, PRKD1, CLN5, PHACTR2P1,
ZNF462, GADL1, INPP5F, ZNF678, TRPS1, SNRPGP18, UBE2CP1, ABI2, YY1P1, ZBTB39, RP11-475E11.2, NLGN1, TPRXL, GRIA1, ZSCAN26, LRRN3, TAS2R43, DIXDC1, RP11-157K17.5, EHBP1, ADAMTS9, RP11-209D20.2, HECTD1, SNAI2, RP11-351O1.3,
CDK14, PPP2R3A, AC092881.1, MCC, RP11-479F13.1, PRH2, CFL1P1, LHFPL5, TAS2R3, SACS, ARHGAP10, PCDH9, ZNF638, KIAA0825, RAB11FIP1P1, B3GAT1, RP11-274J7.3, RP11-342L8.2, HOXD3, TSEN15P2, P3H2, MAP3K4, TBC1D5, MAGI2, GLIPR1,
PCDHGB9P, RIF1, EBF1, RP11-9J18.1, MTND2P2, AASS, ZNF644, WDR75, SACK1A, STARD9, CYP46A1, RP11-393I2.2, TCF4, HTRA4, RPL31P58, PCDHGA9, ZNF280D, HEATR6, RSPRY1, RP11-329J18.4, SUPT20H, MICU3, ZNF333, FAT4, RARB,
RP11-556O9.3, STON1, CBLB, RP11-1264N5.1, RP11-780M14.1, RGR, NOVA1, ZSCAN23, PATE4, ZDBF2, RP11-52I18.1, ZNF132, KCNV1, RP11-508N12.3, TNRC6A, SMAD5, FAM186B, TBCAP2, TAF2, RO60, AC008072.1, HACD4, AOPEP, RPL7P36, RHOBTB1,
PIK3C3, SYN3, ADAM32, HIGD1AP17, RP11-713H12.2, SYCP1, OSTCP8, TTC3, RPS4XP5, PSD3, PXYLP1, TSPYL5, PCNX4, PPHLN1, HOMER1, VPS13B, TEX35, PTPN2P2, LONRF2, KLHL11, CTD-2540L5.9, STK3, CPN2, AC073052.1, KHDC1
